Organism: Xenopus tropicalis
Source: Gene Ontology annotations
Aspect: biological process
Evidence codes: ISS sequence or structural similarity

Genes annotated directly (1):
- slc32a1 (solute carrier family 32 member 1): acts upstream of or within, ISS

GO term: gamma-aminobutyric acid transport
The directed movement of gamma-aminobutyric acid (GABA, 4-aminobutyrate), an amino acid which acts as a neurotransmitter in some organisms, into, out of or within a cell, or between cells, by means of some agent such as a transporter or pore.
Identifier: GO:0015812
Synonyms: 4-aminobutanoate transport; 4-aminobutyrate transport; GABA transport
Parent terms: is a amino acid transport; is a carboxylic acid transport; is a nitrogen compound transport
Child terms with annotated genes: gamma-aminobutyric acid import (1)
